type 2 immune response
Mus musculus, Gene Ontology annotations

An immune response which is associated with resistance to extracellular organisms such as helminths and pathological conditions such as allergy, which is orchestrated by the production of particular cytokines, most notably IL-4, IL-5, IL-10, and IL-13, by any of a variety of cell types including T-helper 2 cells, eosinophils, basophils, mast cells, and nuocytes, resulting in enhanced production of certain antibody isotypes and other effects.

Identifier: GO:0042092
Parent terms: is a immune response
Child terms with annotated genes: T-helper 2 cell differentiation (7)
Aspect: biological process
Evidence codes: IBA biological aspect of ancestor; IMP mutant phenotype; ISO sequence orthology

Genes annotated directly (9):
- Stard7 (StAR related lipid transfer domain containing 7): acts upstream of or within, IMP (occurs in lung) PMID:25980009
- Muc19 (mucin 19): acts upstream of or within, IMP PMID:37475871
- Fcer1a (Fc receptor, IgE, high affinity I, alpha polypeptide): involved in, ISO
- Ifitm2 (interferon induced transmembrane protein 2): acts upstream of or within, IMP PMID:30365177
- Traf3ip2 (TRAF3 interacting protein 2): involved in, IMP (part of inflammatory response) PMID:21856933
- Bcl6 (B cell leukemia/lymphoma 6): acts upstream of or within, IMP PMID:9171827 | involved in, IBA
- Bcl6b (B cell CLL/lymphoma 6, member B): involved in, IBA
- Lilrb4a (leukocyte immunoglobulin-like receptor, subfamily B, member 4A): acts upstream of or within, IMP PMID:19966208
- Ighe (Immunoglobulin heavy constant epsilon): involved in, ISO

Further genes annotated to more specific terms (7):
- Kmt2a (lysine (K)-specific methyltransferase 2A)
- Myb (Myb proto-oncogene, transcription factor)
- Men1 (multiple endocrine neoplasia 1)
- Il4 (interleukin 4)
- Batf (basic leucine zipper transcription factor, ATF-like)
- Bcl3 (B cell leukemia/lymphoma 3)
- Gata3 (GATA binding protein 3)
